neurodevelopmental disorder with microcephaly, seizures, and cortical atrophy
Rattus norvegicus, Rat Genome Database disease ontology annotations

An autosomal recessive intellectual developmental disorder characterized by severe global developmental delay with poor motor and intellectual function apparent soon after birth; postnatal progressive microcephaly; and early-onset, frequent, and often intractable seizures that has material basis in homozygous or compound heterozygous mutation in the VARS1 gene on chromosome 6p21.

Identifier: DOID:0070755
Synonyms: NDMSCA; VARS1-related condition
Parent terms: is a autosomal recessive intellectual developmental disorder
Evidence codes: ISO sequence orthology

Genes annotated directly (1):
- Vars1 (valyl-tRNA synthetase 1): ISO from OMIM; ISO from ClinVar PMID:11114335
